Li-Fraumeni syndrome
Rattus norvegicus, Rat Genome Database disease ontology annotations

A syndrome characterized by autosomal dominant inheritance of increased risk of developing several types of cancer, including breast cancer, osteosarcomata and soft tissue sarcomata.

Identifier: DOID:3012
Synonyms: LFS; Li-Fraumeni familiar cancer susceptibility syndrome; sarcoma, breast, leukaemia and adrenal gland syndrome; sarcoma, breast, leukemia, and adrenal gland (SBLA) syndrome; sarcoma family syndrome of Li and Fraumeni; SBLA syndrome
Parent terms: is a autosomal dominant disease; is a Hereditary Neoplastic Syndromes; is a DNA Repair-Deficiency Disorders
Child terms with annotated genes: Li-Fraumeni syndrome 1 (4); Li-Fraumeni syndrome 2 (1); Li-Fraumeni-Like Syndrome (1)
Evidence codes: ISO sequence orthology

Genes annotated directly (4):
- Cdkn2a (cyclin-dependent kinase inhibitor 2A): ISO from ClinVar PMID:15705881
- Chek2 (checkpoint kinase 2): ISO from CTD PMID:10617473; ISO from ClinVar PMID:10617473
- Tp53 (tumor protein p53): ISO from ClinVar PMID:10029073; ISO PMID:1631137; ISO from ClinVar PMID:20932800; 3 more
- Wrap53 (WD repeat containing, antisense to TP53): ISO from ClinVar PMID:17576681

Further genes annotated to more specific terms (2):
- Supt16h (SPT16 homolog, facilitates chromatin remodeling subunit)
- Thumpd1 (THUMP domain 1 NAT10 acetyltransferase adaptor)
